ZFP62 (ZFP62 zinc finger protein)
Homo sapiens, ChEA3 tissue library, urinary

Content: genes co-expressed with the factor in samples of this tissue

Co-expressed genes (300):
ZMYM2, GTF2I, PTPN13, ZNF33A, MBTD1, ARID2, OGT, ZNF776, ZNF107, RBAK, ZNF443, MED23, NUFIP2, SP1, NF1, CCNT2, ERI2, TNKS, TNKS2, RP11-255H23.2, OXR1, AGO4, PGAP1, ZNF254, SOS1,
SPIN3, PANK3, ZNF33B, RELCH, BPTF, DOP1A, ATF7IP, ADNP, ZNF41, NPEPPS, SF3B1, ZNF252P, PDS5A, DICER1, USP34, ZNF248, EXOC4, TOP2B, ZNF507, AKAP11, UBXN2B, TP53BP1, PAPOLA, SCAF11, ZNF561,
MGA, ZNF91, SPICE1, KDM3B, CCSER1, ZNF12, FBXO38, TBX3, NFYA, SPG11, PCMTD2, AQR, RAD50, ZFYVE16, NHLRC2, BRAF, QSER1, SCAF8, NSD1, OMG, BIRC6, ICE2, HECTD1, TBL1XR1, ZNF138,
ZNF510, ARFGEF3, ZNF436, ALMS1, ZNF680, TIA1, CNOT1, UBE4A, MTMR4, BRWD3, ZFYVE9, ZDHHC20, PUM2, RP11-631M21.7, SERINC5, ZBTB26, ZNF708, MLH3, RP11-507K12.1, NCOA2, ZNF737, KDM5B, SNX13, ZC3H11A, ZNF81,
ARFGEF1, RP11-556O9.4, DMTF1, PPP6R3, ARHGAP32, ZKSCAN8, IKZF2, FAM20B, CEP192, LRBA, RBM12B, YLPM1, RFX7, LATS1, LCOR, CHD6, CRIPTOP5, BNIP3P26, SMG1P3, MARCHF7, FBXL4, PCF11, VPS8, MON2, DDX18P5,
RP11-22B10.3, ZNF644, SMG1, HOMEZ, XPO4, FAN1, RBM12, BTAF1, ZNF616, LNPEP, ZNF440, SMAD4, CH17-258A22.4, ZNF528, BLTP1, ZNF484, SEMA6A, NDUFS5P1, ALG13, ZNF211, PBRM1, TANC2, DCTN4, ZNF655, ZNF75D,
ATG2B, ZNF84, OGA, SUPT20H, RALGAPB, CILK1, HECTD2, SAMD12, KMT2C, MIOS, UBR5, ZNF292, DDI2, BNIP3P8, ZNF207, TASOR, TRERF1, PHF3, ZNF682, TRIM27, FAR1, C2CD5, NFXL1, FAT1, ZFC3H1,
N4BP2, PAN3, DGKH, ZDHHC21, ZNF112, ARID1B, RAD51B, MECOM, ZNF780B, ZNF260, ZNF721, BNIP3P24, HEATR5B, TET3, ZBTB1, RP11-420A21.1, GS1-165B14.2, RP1-37M3.8, MKLN1, CCDC14, PBX1, HELZ, MCM9, ADAM10, PRP4K,
ALG10B, PSME4, RP11-995C19.2, POGK, SLF2, SMARCAD1, PLEKHA8, ITCH, SP3, SETDB1, ATP8B1, ZNF75BP, ZNF594, PCM1, PRR14L, BRWD1P3, RP5-1049G16.4, RP1-95L4.2, FEM1B, SMG1P1, TPP2, CEP350, CHD9, CMTR2, ANKRD50,
BNIP3P39, KIAA0753, FSBP, RP11-22C11.1, RP11-180P8.4, RP1-315G1.1, DHX15, STON2, RABGAP1, RP11-798G7.4, DCP2, LYPD6, SMCHD1, ZNF417, ATAD2B, ZNF181, ZNF846, TRAK1, ZNF551, RP11-269G24.8, EIF4G2, ZNF160, ANAPC4, MIER3, ZNF626,
STK32A, CYP19A1, SLC68A2P, ATR, ZNF33BP1, AP3M2, ZNF134, IPO5P1, BNIP3P10, VPS13B, SLC38A2, CREBZF, CHD8, TRAPPC11, TC2N, LONP2, TARBP1, VWA8, TET2, MAP4K3, KDM6A, GPBP1L1, TENT2, FAM117B, UGT1A13P,
CTD-2566J3.2, FER1L4, ATF7IP2, WDR33, ZSCAN23, ZNF799, ARHGAP5, EML4, INTS6L, RC3H2, KHNYN, ZNF623, PIGN, PIKFYVE, MIS18BP1, YTHDC2, BCLAF1, PGGT1B, VPS13D, CTB-78O21.1, CTD-2062A1.2, SDR42E1, CTPS2, KARS1P1, UBN2
